# thyroid medullary carcinoma

Organism: Homo sapiens
Source: Harmonizome dataset DISEASES Text-mining Gene-Disease Association Evidence Scores
Set type: disease
Association: gene-disease associations from automated text-mining of biomedical literature
Measurement: association by text-mining

A follicular thyroid carcinoma that has_material_basis_in parafollicular cells. (Human Disease Ontology, DOID_3973)

Genes (122):
RET, CALCA, SST, CHGA, TG, CALCB, MEN1, SSTR2, POMC, GFRA1, ENO2, GDNF, PSPN, GRP, GAST, SSTR5, SMUG1, PTH, SDHB, SYP, SDHD, SSTR1, CEACAM4, SDHC, COXFA4L2,
HNRNPA3, SLC16A5, ZNF22, GFRA3, ARTN, CCKBR, NRTN, NTS, SYT5, GOLGA3, CCK, TIMM17A, NKX2-1, HRAS, HPGD, ADAP1, PAM16, MIR183, GCG, CRH, PAM, SLC16A6, CHGB, SPATA19, SMS,
GFRA2, RPIA, TIMM44, RASSF7, RASSF8, COX4I2, NOCT, CEACAM7, MIR10A, NF1, MLNR, NTRK1, GABRR1, TAC1, PTEN, UBN1, LGALS3, PRKAR1B, TNS1, SCG2, CASR, SSTR4, TP53, ZNF135, RNF11,
ELF3, PAX8, INTU, CDKN1B, AKT1, HNRNPF, SSTR3, SDHAF2, C1QBP, ZHX2, OPTC, IAPP, LYPD1, CALCR, PGLS, VIP, PTCH1, XPO5, ERC1, TPCN1, CDK5R1, GAB1, KDR, FMN2, CDC73,
MTOR, DKK4, LCK, ASCL1, UCN3, BMF, TFF1, CITED1, RAMP3, ADRA1B, GRB2, GAGE1, NGF, IL2, FRS2, YARS1, CSF1, GART, IKBKB, CX3CL1, ANOS1, MAPK9
